siRNA transcription
Rattus norvegicus, Gene Ontology annotations

The transcription of a small interfering RNA from an RNA template.

Identifier: GO:0140745
Parent terms: is a RNA-templated transcription
Aspect: biological process
Evidence codes: IEA electronic annotation; ISO sequence orthology

Genes annotated directly (1):
- Tert (telomerase reverse transcriptase): involved in, IEA; ISO
